Organism: Danio rerio
Source: FishEnrichr library GO Biological Process 2018
Set type: genes annotated to a Gene Ontology biological process

Genes (9):
- add1 (adducin 1 (alpha))
- alcama (activated leukocyte cell adhesion molecule a)
- clstn1 (calsyntenin 1)
- clstn2a (calsyntenin 2a)
- clstn3 (calsyntenin 3)
- ephb3a (eph receptor B3a)
- plekhm2 (pleckstrin homology and RUN domain containing M2)
- si:ch211-276c2
- vegfaa (vascular endothelial growth factor Aa)

Set: positive regulation of cellular component organization (GO:0051130)
